Organism: Macaca fascicularis
Source: singleCellBase
Tissue: Heart

Markers, PMID 32371953 (4):
POSTN M22 SMA SM22

Markers, PMID 32371953 (5):
- SORBS2 (sorbin and SH3 domain containing 2)
- ACTC1 (actin alpha cardiac muscle 1)
- SMA
- SM22
- DES (desmin)

Cell type: Muscle cells, Heart
Subtypes: AA_SMC; CA_SMC
Papers: A single-cell transcriptomic landscape of primate arterial aging
